# Medulla cell, Skin

Organism: Mus musculus
Source: CellMarker 2.0
Tissue: Skin
Condition: normal

Marker genes (8):
- Rgcc (regulator of cell cycle): experiment (PMID 32109378)
- Krt75 (keratin 75): experiment (PMID 32109378)
- Csta1 (cystatin A1): experiment (PMID 32109378)
- Foxq1 (forkhead box Q1): experiment (PMID 32109378)
- Fabp4 (fatty acid binding protein 4, adipocyte): experiment (PMID 32109378)
- Kitl (kit ligand): experiment (PMID 32109378)
- Tnni1 (troponin I, skeletal, slow 1): experiment (PMID 32109378)
- Aldh1a3 (aldehyde dehydrogenase family 1, subfamily A3): experiment (PMID 32109378)

Cell Ontology: CL:1000504
Papers: The Molecular Anatomy of Mouse Skin during Hair Growth and Rest. Cell stem cell 2020 (PMID 32109378)
